# FOXK2 (forkhead box K2)

Organism: Homo sapiens
Source: ChEA3 tissue library, osteoblast
Content: genes co-expressed with the factor in samples of this tissue

Co-expressed genes (300):
DOLK, ZNF777, CASKIN2, STRN4, MAPKAPK2, ZNF764, HIRA, PPRC1, KLHL25, HCFC1, MARK2, NCOA5, ATP5MF-PTCD1, FBXO46, SRF, MGRN1, BRPF3, NPRL3, INTS15, FOXO3B, LARP1, PRICKLE3, CARM1, TAF6, TEAD2,
YTHDF1, ISG20L2, FGD1, BRD3, ZC3H3, ZC3H18, CCDC97, MYBBP1A, DHX37, EIF4G1, PPP1R9B, ZNF574, SLC5A6, TFE3, AXIN1, AGFG2, FAM86C1P, TAB1, TMEM109, GATAD2A, G6PD, ZNF629, COX10, DUSP7, VPS37C,
ATXN7L3, ABCF2, FAM53B, PRCC, WDR4, BRD4, CHST10, ZC3H7B, INTS5, PRRC2A, ATP1A1, HGH1, AKT1, DNAJC11, RAI1, GNA11, RBM15B, ZNF689, BAHD1, SLC61A1, GNA12, RAVER1, NOL6, RCC2, CSK,
CHERP, MLLT1, NXN, FAM53A, UBIAD1, UBAP2L, ANKS1A, UBTF, ST6GALNAC4, PRMT6, EPHB4, CAD, SCAMP2, DTX2P1, TAF4, MAML1, RIOX1, ALKBH4, MAP7D1, DDX54, HNRNPA0, SLC45A4, DGAT1, LARS2, SRC,
CISH, PARS2, ZNF174, PHF2, BRPF1, POLR1A, SLC25A25, RBM10, ZNF609, HNRNPUL2-BSCL2, PHC1P1, SH3GL1, RBM19, AP3D1, TRIM27, GTF3C1, ARF1, RPTOR, SLC38A12, ZNF142, ESRRA, CDC42EP1, HNRNPUL1, AKAP1, PDCD11,
NUP62, KHSRP, ZDHHC18, ZCCHC3, SLC27A4, EARS2, ZNF319, TBC1D13, SPATA2, RERE, RRP1B, RCC1L, VPS37B, GMEB2, FBXO31, SLC25A22, DNAJC14, RASA3, RAB8A, SAFB, POLR3H, ALG12, GLYR1, RAB35, PIM1,
PRRC2B, PIAS4, ST3GAL2, ERBB2, ATP13A1, ZBTB39, ATN1, RP11-343C2.11, MOB3A, TTYH3, ALKBH2, PLAGL2, SMARCA4, RAMACL, ELF4, NCK2, ZSCAN12P1, SUFU, ARID1A, TOP1MT, AP2A1, CSNK1D, AMER1, SLC39A1, WIZ,
EHMT1, TTLL12, MIEF1, RNF40, CLPTM1, LIG3, U2AF2, CD2BP2, PTBP1, METTL13, SERPINH1, ZNF598, FBH1, TECPR2, EMILIN1, SETD1B, SMG5, RNF4, ALG1, ZNF317, CLUH, SLC52A2, GORASP2, PRMT2IP, ZBTB42,
SCAF4, KMT2D, NADK, WDR82, URB2, MAGEH1, SPECC1L, EEF2KMT, CREBBP, TUT1, FAM86JP, SYMPK, PRXL2B, PRR12, ZNRF3, CAPN1, R3HDM4, SH3PXD2B, FSCN1, TGFB1I1, ZBED4, NOP2, NACC1, SLC25A1P5, SRCAP,
MED22, CDC42EP4, BCL9, TMEM161A, ZNF362, RGP1, SHISA5, EHD1, GRWD1, B4GALT3, TMEM201, FAM222B, DGCR2, TEAD3, RP11-104G3.2, TMCO6, H3P6, MORC2, VPS4A, RHOBTB2, NAA60, DCAF7, SLC35A2, FAM222A, NAF1,
SMIM10L2B, IKBKG, JMJD8, SNAPC2, TMEM115, MARVELD1, BAIAP2, DAGLA, GEMIN5, HPS6, POR, ZFPM1, NMT1, IL4R, TEX261, SPOUT1, NECTIN1, TCF3, ARMC7, AC003002.6, TADA2B, UFSP1, SLC35C1, NHSL3, ERF,
ZNF324B, VARS1, NFYC, TGIF2, KLC2, CCAR2, MAGED4, ZNF618, RBM14, SLC7A5P1, TMEM177, PSME3, PI4KB, B3GALT6, PRAF2, ZNF408, TMEM164, GCN1, POLR3D, SF3B4, TUSC1, ZNF696, BAP1, ZYX, TRIM35
